dorsal row of triple row of wing sensilla
Drosophila melanogaster, FlyBase phenotype annotations (phenotypic class, or the anatomical structure affected)

Dorsal-most row of the triple row. It is composed of multiply innervated, recurved chemosensory bristles, with females having approximately 23 and males approximately 22 (Hartenstein and Posakony, 1989).

Identifier: FBbt:00004330
Synonyms: dorsal triple row
Parent terms: is a sensillum row; part of triple row of wing sensilla; part of dorsal row of wing sensilla

Genes whose perturbation gives this phenotype (15):
- dally (division abnormally delayed): dally<80> PMID:15647319
- Delta (delta): Delta<RevF10> PMID:8600026
- hry (hairy): hry<1> PMID:8491195
- Dll (Distal-less): Dll<17> (somatic clone) PMID:9303541
- salm (spalt major): salm<1> (ectopic) PMID:9753669; salm<1> (ectopic) PMID:9006064; salm<16> PMID:9006064
- ct (cut): ct<K> PMID:15956666
- Poxn (Pox neuro): Poxn<68> PMID:9183748; Poxn<ΔM22-B5> PMID:12421707; Poxn<70> PMID:9183748
- hh (hedgehog): hh<h9D> PMID:7958947
- ap (apterous): ap<e>
- N (Notch): N<int.hs> (heat sensitive) PMID:8601489
- nub (nubbin): nub<1> PMID:9326622; nub<2> PMID:9326622
- Dipr (Distal into proximal): Dipr<1> PMID:6801435
- Ras64B (Ras oncogene at 64B): Ras64B<Val14> (maternal effect) PMID:2838380; Ras64B<Val14.hs> (maternal effect) PMID:2838380
- l(2)gl (lethal (2) giant larvae): l(2)gl<4> PMID:7589802
- tkv (thickveins): tkv<6> PMID:9006069
